# PMC9710780-pone.0278155.s001.xlsx-Down-reg DEG-In-PV Basket

Organism: Homo sapiens
Source: Enrichr library Rummagene signatures
Set type: gene sets mined from supplementary tables of open-access papers
Resource: https://rummagene.com/

Labelled down (456):
ABCB8, ABCB9, ABHD18, ABLIM2, ABR, ABTB3, ACER3, ACTR2, ACYP2, ADAMTS17, ADCY2, ADK, AEBP2, AFAP1, AGO4, AGPAT4, AJAP1, ALK, ALMS1, AMBRA1, AMOTL1, ANKMY1, ANKRD29, ANKRD44, ANKRD55,
ANTXR1, AP2B1, APBA2, APBB2, ARHGAP20, ARHGEF10L, ARHGEF11, ARID1A, ARIH2, ARMCX4, ARNT2, ARSG, ATCAY, ATP6V0A1, ATP8B2, ATXN1, ATXN7L1, BAALC, BABAM2, BACH2, BCL11A, BCL2, BDH1, BDP1, BEND6,
BICD1, BICDL1, BICRAL, CACNA1A, CACNA1B, CACNA1D, CACNG2, CALN1, CAMK1D, CAMK2A, CARS1, CCDC149, CCDC57, CDC14B, CDC14C, CDH7, CDR2, CELF1, CENATAC, CENPP, CEP164, CEP43, CEP68, CEP83, CERS4,
CFAP221, CFAP46, CHD5, CHD9, CHKA, CHRD, CIRBP, CIT, CKMT2, CLEC16A, CLEC2L, CLIP1, CLSTN2, CMC2, CMTM8, CNTNAP3, CNTNAP3B, CNTNAP3C, COL26A1, COL4A2, CORO6, CTTNBP2, CUX1, CYFIP1, CYRIB,
DCLK1, DDX17, DENND2B, DENND5A, DHDDS, DLC1, DLG5, DLGAP1, DLGAP4, DNAAF9, DNAJC6, DNM1, DNMT3A, DPP6, DSCAML1, DTWD2, DUSP10, ECHDC2, EFR3B, ELAPOR1, ELMOD1, ELOVL6, EML6, ENTREP2, EPM2A,
EPS15L1, ERCC1, ETFDH, ETS1, EVA1C, EVL, EXOC1, EXOC7, FAM110B, FAM184B, FAM222B, FAM78B, FAM81A, FARSB, FBLN7, FBXW4, FGF13, FGF9, FGGY, FMN1, FNBP4, FNIP2, FOXN3, FOXRED1, FUS,
GAB2, GAB4, GABRB3, GALNT11, GALNT17, GALNT7, GAREM1, GFOD1, GGT7, GIPC1, GIT2, GMDS, GNA12, GON4L, GPC1, GPI, GPM6B, GPR158, GRAMD1B, GREB1, GRIK3, GRIP2, GRIPAP1, GRK4, GSAP,
GSE1, GTF2IRD1, GYS1, HDAC5, HDAC8, HECTD2, HFM1, HGSNAT, HS3ST2, HSD17B12, HUNK, ICA1, ICA1L, IFT54, INPP5B, INVS, IQCK, IQSEC1, JAK1, JARID2, KAZN, KCNAB3, KCND3, KCNIP2, KCNMA1,
KIAA0319L, KIAA1549L, KIF26B, KIFC3, KLHDC10, KLHL22, KMT5B, KSR1, LCLAT1, LDAH, LIN52, LPP, LRP8, LRRC39, LRRC8B, LRRFIP1, LUC7L, LYPD6, LYPD6B, MACF1, MAN1C1, MAN2C1, MAP1LC3A, MAP2K1, MAP3K13,
MAPK8, MAPK8IP3, MAPT, MARCHF4, MAST2, MAST4, MCC, MED15, METAP2, METTL24, MICAL2, MICU2, MOB3B, MPC1, MPPED1, MROH1, MRPS25, MRRF, MSH3, MSRB3, MTFMT, MTG2, MTHFD1L, MTMR1, MTMR4,
MYO1E, MYO9B, NAALADL2, NARF, NCK2, NEK7, NFATC2IP, NFX1, NIM1K, NMNAT3, NOXA1, NR2C1, NSD1, NTM, OBSL1, OGDH, OSBP2, OSBPL10, OSBPL3, OSBPL6, OSGEP, PACSIN2, PCNX2, PCSK6, PCSK7,
PDE10A, PDE7A, PGBD5, PHACTR3, PHC1, PHC2, PHF20L1, PHF21B, PHKB, PI4KA, PIGL, PIP5K1B, PITPNC1, PITPNM2, PITPNM3, PLD3, PLEKHM1, PLXNC1, PNN, POMT1, PPARGC1B, PPM1H, PPP2R5E, PPP6R2, PRICKLE2,
PRKAG2, PRKCE, PRKN, PRKRIP1, PRMT8, PTPN9, PTPRE, PTPRJ, PTPRN2, PTPRO, PTPRS, R3HDM2, RAB11FIP4, RABEPK, RAI1, RALA, RAPGEF5, RAPGEFL1, RASGRF1, RASGRF2, RBFOX2, RBM6, RCAN1, RCOR3, REEP1,
REX1BD, RFLNA, RIC8B, RIMBP2, RNF24, RNFT2, RPS6KL1, RTF1, RTN4RL1, SARM1, SCAMP5, SCARB1, SCFD2, SDK1, SERGEF, SETBP1, SFPQ, SGK1, SGSM2, SH2B1, SH3PXD2A, SH3RF3, SHANK1, SHANK2, SHC2,
SHC3, SHLD2, SIPA1L3, SKIC8, SLC1A2, SLC25A12, SLC25A16, SLC25A26, SLC25A36, SLC25A37, SLC25A42, SLC27A1, SLC35F3, SLC4A8, SLC6A17, SLC7A6, SLC7A8, SLC8A3, SMG6, SMURF1, SNRNP70, SORBS1, SOX5, SPATA7, SPG7,
SPOCK1, SPPL2B, SPRED1, SPRED2, SPTB, SPTBN4, SRGAP2, SRGAP3, SRPK2, SRRM3, SRRM4, SRSF4, ST3GAL1, ST8SIA5, STARD13, SUMF1, SUSD4, SVOP, SYN2, TAF1, TAF1L, TAMM41, TANGO6, TAOK3, TARBP1,
TASP1, TBC1D22A, TENM3, TFCP2, TLE2, TMEM108, TMEM120B, TMEM132B, TMEM132C, TMEM132D, TMEM259, TNR, TOX2, TPK1, TPM3, TRANK1, TRAPPC9, TRIM44, TRIM9, TRMT9B, TSPAN9, TTC39C, TTC7B, TTC8, TTLL11,
TUBGCP5, UGGT2, ULK3, UNC13A, UPF3A, USP13, USP25, USP32, USP6, VAV2, VGF, VPS35L, VPS53, VPS9D1, VWC2, WDR20, WIF1, WNK2, WSB1, YJU2B, YY1AP1, ZBTB20, ZC3H8, ZFP64, ZFR2,
ZHX3, ZNF462, ZNF532, ZNF609, ZNF641, ZNF821

Study: PMC9710780
